Disease: Meckel syndrome 1
Species: Mus musculus
Database: Alliance of Genome Resources disease annotations
Description: A Meckel syndrome that has material basis in an autosomal recessive mutation of the MKS1 gene on chromosome 17q22.
Identifier: DOID:0070115
Synonyms: dysencephalia splachnocystica; dysencephalia splanchnocystica; Gruber syndrome; Meckel-Gruber syndrome, type 1; Meckel syndrome type 1; Meckel syndrome type1
Parent terms: is a Meckel syndrome; is a polycystic kidney disease; is a Encephalocele; is a Ciliary Motility Disorders
Evidence codes: IEA electronic annotation

Associated genes (1):
- Mks1 (MKS transition zone complex subunit 1): implicated via orthology, IEA based on MKS1 (Hsa)
